bumetanide
Homo sapiens, DSigDB

Evidence: text mining of abstracts

Genes named with it (11):
- ABCC10 (ATP binding cassette subfamily C member 10): PMID 23973797, 21308994, 21964154, 24040112, 23345556, 23329012
- AQP4 (aquaporin 4): PMID 20458553, 20458553, 20458553, 21204635, 21204635, 21204635
- CA3 (carbonic anhydrase 3): PMID 23788048, 21044903, 24665103, 23006485, 21083847
- INS (insulin): PMID 22872759, 22759959, 20028943, 21470827, 20571033, 24142145
- NONO (non-POU domain containing octamer binding): PMID 21917814, 21471464, 23149557, 24103391, 22049209, 24613720
- NPPB (natriuretic peptide B): PMID 23973797, 22662206, 22403794, 21181441, 24296547
- SLC12A1 (solute carrier family 12 member 1): PMID 21867980, 20146722, 21228109, 20458365, 21965363, 23619170
- SLC12A2 (solute carrier family 12 member 2): PMID 20200963, 20624842, 22131900, 21867980, 20406621, 23754981
- SLC12A4 (solute carrier family 12 member 4): PMID 21965363, 22776998, 22776998, 22705273, 23481459, 23537040
- SLC12A5 (solute carrier family 12 member 5): PMID 21224237, 21965363, 20536931, 21461058, 21308994, 22514741
- SLC6A3 (solute carrier family 6 member 3): PMID 20071623, 23754981, 23467988, 22119393, 21826277, 21044903
